Organism: Aspergillus nidulans FGSC A4
Source: Gene Ontology annotations
Aspect: molecular function
Evidence codes: IBA biological aspect of ancestor; IEA electronic annotation; IMP mutant phenotype

Genes annotated directly (1):
- ANIA_01899 (protein hpdA): enables, IMP PMID:16896227; IBA; IEA

GO term: 4-hydroxyphenylpyruvate dioxygenase activity
Catalysis of the reaction: 4-hydroxyphenylpyruvate + O2 = homogentisate + CO2.
Identifier: GO:0003868
Parent terms: is a oxidoreductase activity, acting on single donors with incorporation of molecular oxygen, incorporation of two atoms of oxygen
